# Ehrlichiosis

Organism: Homo sapiens
Source: Enrichr library Jensen DISEASES
Set type: genes associated with a disease
Resource: http://diseases.jensenlab.org/

Genes (9):
MIX23, FAM161A, CENPV, DNASE1L1, CD40LG, CD4, IL10, HSPD1, FSCN2
